carbohydrate kinase activity
Sus scrofa, Gene Ontology annotations

Catalysis of the transfer of a phosphate group, usually from ATP, to a carbohydrate substrate molecule.

Identifier: GO:0019200
Parent terms: is a kinase activity
Child terms with annotated genes: galactokinase activity (2); hexokinase activity (4); ketohexokinase activity (1); ribokinase activity (1); D-xylulokinase activity (1); phosphofructokinase activity (7); N-acylmannosamine kinase activity (2); D-ribulokinase activity (1); N-acetylgalactosamine kinase activity (1); N-acetylglucosamine kinase activity (1)
Aspect: molecular function
Evidence codes: IBA biological aspect of ancestor; IEA electronic annotation

Genes annotated directly (2):
- FNTA (farnesyltransferase, CAAX box, subunit alpha): enables, IBA
- LOC102161156 (protein O-mannose kinase): enables, IEA; IBA

Further genes annotated to more specific terms (19):
- XYLB (xylulokinase)
- PFKL (phosphofructokinase, liver type)
- RBKS (ribokinase)
- HK1 (hexokinase 1)
- PFKM (phosphofructokinase, muscle)
- GALK2 (galactokinase 2)
- KHK (ketohexokinase)
- GALK1 (galactokinase 1)
- PFKFB4 (6-phosphofructo-2-kinase/fructose-2,6-biphosphatase 4)
- PFKFB2 (6-phosphofructo-2-kinase/fructose-2,6-biphosphatase 2)
- HK2 (hexokinase 2)
- HK3 (hexokinase 3)
- GNE (glucosamine (UDP-N-acetyl)-2-epimerase/N-acetylmannosamine kinase)
- PFKFB1 (6-phosphofructo-2-kinase/fructose-2,6-biphosphatase 1)
- PFKFB3 (6-phosphofructo-2-kinase/fructose-2,6-biphosphatase 3)
- FGGY (FGGY carbohydrate kinase domain containing)
- PFKP (phosphofructokinase, platelet)
- HKDC1 (hexokinase domain containing 1)
- NAGK (N-acetylglucosamine kinase)
